Disease: Hemifacial Spasm
Species: Homo sapiens
Database: Rat Genome Database disease ontology annotations
Description: Recurrent clonic contraction of facial muscles, restricted to one side. It may occur as a manifestation of compressive lesions involving the seventh cranial nerve (FACIAL NERVE DISEASES), during recovery from BELL PALSY, or in association with other disorders. (From Adams et al., Principles of Neurology, 6th ed, p1378)
Identifier: DOID:9006607
Synonyms: Hemifacial Myokymia; Hemifacial Spasms; Unilateral Facial Spasm; Unilateral Facial Spasms
Parent terms: is a mouth disease; is a Spasm
Evidence codes: IEP expression pattern

Genes annotated directly (1):
- IL6 (interleukin 6): IEP PMID:30684712
